HP_EEG_WITH_PARIETAL_EPILEPTIFORM_DISCHARGES
Homo sapiens, MSigDB 2026.2.Hs, Human Phenotype Ontology

EEG with parietal epileptiform discharges. Focal epileptiform EEG discharges recorded in the parietal region. [https://orcid.org/0000-0002-1735-8178]

Exact source: HP:0033719

Members (7):
- ADGRG1 (adhesion G protein-coupled receptor G1)
- MCCC1 (methylcrotonyl-CoA carboxylase subunit 1)
- PI4KA (phosphatidylinositol 4-kinase alpha)
- SRPX2 (sushi repeat containing protein X-linked 2)
- TBC1D24 (TBC1 domain family member 24)
- TFE3 (transcription factor binding to IGHM enhancer 3)
- TRIM8 (tripartite motif containing 8)
